# thymus epithelium morphogenesis

Organism: Sus scrofa
Source: Gene Ontology annotations
Aspect: biological process
Evidence codes: IBA biological aspect of ancestor; IEA electronic annotation

The process in which the thymus epithelium is generated and organized.

Genes annotated directly (2):
- AIRE (autoimmune regulator): involved in, IBA; IEA
- FOXN1 (forkhead box N1): involved in, IEA

Identifier: GO:0097536
Synonyms: thymic epithelium morphogenesis
Parent terms: is a morphogenesis of an epithelium; part of thymus development
